Gene list: SK-PN-DW
Species: Homo sapiens
Database: Enrichr library DepMap CRISPR GeneDependency CellLines 2023
Set type: genes whose CRISPR knockout reduces the fitness of a cancer cell line
Resource: https://depmap.org/

Genes (322):
ELAVL1, DIP2B, OR4K1, FAM229A, MMGT1, ARMH1, ZW10, WDR59, TAF1D, HIPK1, MAPKAP1, LLPH, TOR2A, EMC6, DROSHA, DNAJC6, SINHCAF, UBE2Z, PPIH, UBE2J2, RPL23A, TAS2R46, OR4D2, H2AC7, BTAF1,
TSC22D2, GOLT1B, BRCA2, TFAP4, ZNF658, NDE1, WAC, PDZD4, EMC4, BRD2, LMOD1, IGF1R, TIPRL, ZFP69, SUZ12, ZRANB2, RAB6A, TXNRD1, NDUFB1, MRPS35, PIK3R4, EXTL2, CKS2, ZNF143, LARP6,
ELOF1, ISYNA1, UNC50, POLR1G, MIMS1, TBC1D28, RPL35A, PCM1, SMS, ACTR3C, RAB1A, USE1, YWHAZ, POU2F1, LCE2C, CLK2, LRRC37A3, SPRR1B, VPS52, INTS10, RPL13A, TAS2R10, TOMM70, YEATS2, C18ORF21,
TAX1BP3, ANP32E, FCGR1A, HTRA2, UCHL5, FIMP1, CIMAP3, ZFC3H1, KLHL11, TADA2A, KRTAP4-3, LENG8, BNIP3, WDR48, CDC25A, MARCHF9, OLA1, SLC38A11, MEIOC, ZC3H13, TDG, RNF40, UBE2V1, ATP5MC1, RRAGA,
GGT1, BAP1, TMEM167A, ADSS2, RTRAF, RBM12, ZNF486, KIAA1143, LSM14A, SPMAP1, RHBDF1, KDM8, IER3IP1, AKIRIN1, INTS4, P3H4, NFYA, MCMBP, SNRPD3, SHLD2, NFKBIE, SMG1, NAA38, DNLZ, GLMN,
MEX3A, E2F3, RAB21, RPL21, OR2T2, SOX2, RCOR1, CSH2, ATP5PF, RPL36A, ZNF425, RPS10, GON4L, TRIM9, DNAJA1, EEF1A1, MZT2A, IQCB1, NCOA6, RARS2, PRDX2, MARCHF6, RAB11A, VPS53, RGP1,
VPS29, FANCM, NOSTRIN, TRAPPC13, SCNM1, MRPL3, RPSA, POT1, ZEB2, TACC3, SLC44A3, COG4, UTP14A, TBC1D20, POLG, UBA6, NR2C2AP, PARL, RPRD1A, RNF216, INTS15, DNAJC30, NIT2, FAM50A, TRAPPC2L,
COG7, DDX19A, ICE2, LYRM2, PRORP, SLC25A38, PRKRIP1, SP2, RAB3GAP2, CCNL2, TLK1, SMIM7, CFDP1, MT1X, RPL7L1, CYFIP1, MRPL20, BET1, NUTM2A, WDR36, LIN9, MARCHF5, INTS13, GET1, BIRC6,
YJEFN3, TRIM8, RNASEK, SUMO2, H2AC8, EFHC1, DYRK1A, UQCRQ, GZMA, VPS54, BLTP2, TSFM, EMC1, RBIS, EPOP, GLRX3, MED7, ADAT3, CEP55, SETDB1, NAA30, POLR2M, TRIM49D1, GOLGA6B, G6PC1,
E2F1, MIOS, CLPB, CEP295, DAZL, H2AC25, COG2, FLI1, ZBED11, HSF1, ATL1, TSEN34, OR52W1, TMEM41B, ARHGEF5, FAAP20, SPINK14, CARM1, TAFAZZIN, RNF168, KPNA4, PTTG1, EED, MTF2, OR5AK2,
CENPO, SEC62, OR4C46, EIF1AY, RAB18, RRN3, NPM1, KNTC1, KISS1, NHLRC3, SCAF1, MSL1, TBL1XR1, RFC1, UBE2S, GET4, TUBG2, SUGP2, EMC2, RPS2, DIPK1A, RPL15, MICOS10, ASH2L, NME2,
CFAP276, NISCH, EPC1, ZNF687, RPL6, RANBP1, LCE1F, WDR70, HAPLN2, MBTPS2, POGZ, SEPSECS, SOWAHC, IDH3A, KLF16, PDCD6IP, SETD5, RPS6KB1, ACSL3, SLC16A4, H2BC26, HNRNPA1, JTB, PGBDF, C17orf58,
BARD1, PPP1CC, KRTAP21-1, COG6, TAF13, NSMCE2, H1-2, PIK3CA, SULT6B1, ZNF273, CENPP, RSPH9, MCCD1, CEPT1, TUBE1, WDR76, PTAR1, CASC3, CUL2, CACNB3, YIPF5, CELF1
